GOBP_CONSTITUTIVE_SECRETORY_PATHWAY
Homo sapiens, MSigDB 2026.2.Hs, GO biological process

constitutive secretory pathway

Exact source: GO:0045054

Members (8):
BICD1, TRAPPC11, TMEM167B, RAB33B, RAB11B, RAB3A, TMEM167A, RAB27A
